Organism: Homo sapiens
Source: miEAA, miRWalk GO mature

microRNAs (10):
hsa-let-7a-5p, hsa-miR-153-3p, hsa-miR-155-5p, hsa-miR-204-5p, hsa-miR-26b-5p, hsa-miR-30c-5p, hsa-miR-326, hsa-miR-335-5p, hsa-miR-7-5p, hsa-miR-98-5p

microRNA set: GO0031092 platelet alpha granule membrane
